AIM2 (Homo sapiens): relations recorded in curated interaction databases

AIM2 interacts with ADAR (IntAct/BioGRID) [PMID 25665578]; ADNP (IntAct/BioGRID) [PMID 25665578]; ALDH3A2 (IntAct/BioGRID) [PMID 25665578]; ANP32B (BioGRID) [PMID 32296183]; APPBP2 (BioGRID) [PMID 25416956]; BANF1 (IntAct/BioGRID) [PMID 25665578]; BCL11A (IntAct/BioGRID) [PMID 25665578]; BCL11B (IntAct/BioGRID) [PMID 25665578]; BECN1 (IntAct) [PMID 22286270]; BEND3 (IntAct/BioGRID) [PMID 25665578]; C5orf24 (IntAct/BioGRID) [PMID 25665578]; CACYBP (IntAct/BioGRID) [PMID 25665578]; CAMK2D (IntAct/BioGRID) [PMID 25665578]; CASP1 (IntAct) [PMID 24630722]; CHD4 (IntAct/BioGRID) [PMID 25665578]; CHMP4B (IntAct/BioGRID) [PMID 25665578]; COPA (IntAct/BioGRID) [PMID 25665578]; CSNK2A2 (IntAct/BioGRID) [PMID 25665578]; CTCF (IntAct/BioGRID) [PMID 25665578]; DDX39A (IntAct/BioGRID) [PMID 25665578]; DDX50 (IntAct/BioGRID) [PMID 25665578]; DNAJC9 (IntAct/BioGRID) [PMID 25665578]; EEF1B2 (IntAct/BioGRID) [PMID 25665578]; EIF2AK2 (IntAct/DIP) [PMID 22801494]; EIF3A (IntAct/BioGRID) [PMID 25665578].
AIM2 interacts with EMD (IntAct/BioGRID) [PMID 25665578]; FOXC1 (IntAct/BioGRID) [PMID 25665578]; FSCN1 (IntAct/BioGRID) [PMID 25665578]; GATAD2B (IntAct/BioGRID) [PMID 25665578]; GTF2I (IntAct/BioGRID) [PMID 25665578]; H1-10 (IntAct/BioGRID) [PMID 25665578]; H2AC18 (IntAct/BioGRID) [PMID 25665578]; H2AC19 (IntAct/BioGRID) [PMID 25665578]; HAT1 (IntAct/BioGRID) [PMID 25665578]; HDAC1 (IntAct/BioGRID) [PMID 25665578]; HDAC2 (IntAct/BioGRID) [PMID 25665578]; HIRA (IntAct/BioGRID) [PMID 25665578]; HMBOX1 (IntAct/BioGRID) [PMID 25665578]; HOXA13 (IntAct/BioGRID) [PMID 25665578]; IKZF5 (IntAct/BioGRID) [PMID 25665578]; JUN (IntAct/BioGRID) [PMID 25665578]; LAMP1 (IntAct) [PMID 22286270]; LAS1L (IntAct/BioGRID) [PMID 25665578]; LEMD2 (IntAct/BioGRID) [PMID 25665578]; LIG3 (IntAct/BioGRID) [PMID 25665578]; MAZ (IntAct/BioGRID) [PMID 25665578]; MBD1 (IntAct/BioGRID) [PMID 25665578]; MDC1 (IntAct/BioGRID) [PMID 25665578]; MECP2 (IntAct/BioGRID) [PMID 25665578]; MOV10 (IntAct/BioGRID) [PMID 25665578].
AIM2 interacts with MRE11 (IntAct/BioGRID) [PMID 25665578]; MSH6 (IntAct/BioGRID) [PMID 25665578]; MTA1 (IntAct/BioGRID) [PMID 25665578]; MTA2 (IntAct/BioGRID) [PMID 25665578]; MTREX (IntAct/BioGRID) [PMID 25665578]; NBN (IntAct/BioGRID) [PMID 25665578]; NCOA5 (IntAct/BioGRID) [PMID 25665578]; NKX2-4 (IntAct/BioGRID) [PMID 25665578]; NPM1 (IntAct/BioGRID) [PMID 30021884]; NR2C2 (IntAct/BioGRID) [PMID 25665578]; NR2F2 (IntAct/BioGRID) [PMID 25665578]; NUP153 (IntAct/BioGRID) [PMID 25665578]; PARP2 (IntAct/BioGRID) [PMID 25665578]; PES1 (IntAct/BioGRID) [PMID 25665578]; PHF14 (IntAct/BioGRID) [PMID 25665578]; PML (IntAct/BioGRID) [PMID 25665578]; POT1 (IntAct/BioGRID) [PMID 25665578]; PRKN (BioGRID) [PMID 35256949]; PSMC1 (IntAct/BioGRID) [PMID 25665578]; PYCARD (IntAct/DIP/BioGRID) [PMID 19158675, 19158676, 22286270, 24237704, 24630722, 26121674]; RAD50 (IntAct/BioGRID) [PMID 25665578]; RARA (BioGRID) [PMID 30021884]; RBBP7 (IntAct/BioGRID) [PMID 25665578]; RBM12B (IntAct/BioGRID) [PMID 25665578]; RCC2 (IntAct/BioGRID) [PMID 25665578].
AIM2 interacts with RCN2 (IntAct/BioGRID) [PMID 25665578]; RING1 (IntAct/BioGRID) [PMID 25665578]; RNF4 (BioGRID) [PMID 32296183]; RNH1 (IntAct/BioGRID) [PMID 25665578]; RREB1 (IntAct/BioGRID) [PMID 25665578]; SAFB (IntAct/BioGRID) [PMID 25665578]; SAFB2 (IntAct/BioGRID) [PMID 25665578]; SAMD1 (IntAct/BioGRID) [PMID 25665578]; SATB2 (IntAct/BioGRID) [PMID 25665578]; SDCBP (IntAct/BioGRID) [PMID 25665578]; SLTM (IntAct/BioGRID) [PMID 25665578]; SMARCA5 (IntAct/BioGRID) [PMID 25665578]; SQSTM1 (IntAct/BioGRID) [PMID 22286270, 27498865]; STRBP (IntAct/BioGRID) [PMID 25665578]; SUGP2 (IntAct/BioGRID) [PMID 25665578]; TAF1 (BIND) [PMID 12808131]; TCF20 (IntAct/BioGRID) [PMID 25665578]; TFAP2A (IntAct/BioGRID) [PMID 25665578]; TFAP2C (IntAct/BioGRID) [PMID 25665578]; TFAP4 (IntAct/BioGRID) [PMID 25665578]; TFCP2 (IntAct/BioGRID) [PMID 25665578]; TFE3 (IntAct/BioGRID) [PMID 25665578]; THEM6 (IntAct/BioGRID) [PMID 25665578]; TMPO (IntAct) [PMID 25665578]; TRIM11 (BioGRID) [PMID 27498865].
AIM2 interacts with TRIM27 (IntAct/BioGRID) [PMID 25665578]; UCHL1 (IntAct/BioGRID) [PMID 25665578]; UPF1 (IntAct/BioGRID) [PMID 25665578]; USP21 (BioGRID) [PMID 34470856]; VRK3 (IntAct/BioGRID) [PMID 25665578]; XRCC1 (IntAct/BioGRID) [PMID 25665578]; XRCC5 (IntAct/BioGRID) [PMID 25665578]; XRCC6 (IntAct/BioGRID) [PMID 25665578]; ZBTB33 (IntAct/BioGRID) [PMID 25665578]; ZBTB39 (IntAct/BioGRID) [PMID 25665578]; ZBTB44 (IntAct/BioGRID) [PMID 25665578]; ZNF148 (IntAct/BioGRID) [PMID 25665578]; ZNF384 (IntAct/BioGRID) [PMID 25665578]; ZNF444 (IntAct/BioGRID) [PMID 25665578]; ZNF646 (IntAct/BioGRID) [PMID 25665578]; ZNF711 (IntAct/BioGRID) [PMID 25665578]; ZNF740 (IntAct/BioGRID) [PMID 25665578]; ZSCAN25 (IntAct/BioGRID) [PMID 25665578].
AIM2 is in a complex with CASP1 (IntAct) [PMID 14681455, 19158676, 20303873, 24630722, 26121197, 28314590 and 2 more]; PYCARD (IntAct) [PMID 14681455, 19158676, 20303873, 24630722, 26121197, 28314590 and 2 more].